Organism: Rattus norvegicus
Source: Rat Genome Database, Mammalian Phenotype annotations

Genes whose perturbation gives this phenotype (1):
- Nr4a1 (nuclear receptor subfamily 4, group A, member 1): PMID:24722447

Further genes annotated to more specific terms (4):
Kcnj16, Gla, Mmp2, Lepr

Phenotype: abnormal renal glomerular filtration
anomaly in the process in which plasma is filtered through the glomerular membrane which consists of capillary endothelial cells, the basement membrane, and epithelial cells
Identifier: MP:0013284
Parent terms: is a abnormal renal filtration
Child terms with annotated genes: abnormal renal glomerular filtration rate (5)
